Organism: Schizosaccharomyces pombe
Source: PomBase single-locus phenotype annotations

Genes whose perturbation gives this phenotype (30):
- alp11 (tubulin-specific chaperone cofactor B): alp11-924 (partial_amino_acid_deletion, Not assayed or wild type, microscopy) PMID:10473641
- mis4 (adherin Mis4): mis4-450 (amino_acid_mutation, Not assayed or wild type, microscopy) PMID:39916665
- mlo3 (RNA-binding protein Mlo3): mlo3+ (wild_type, Overexpression, microscopy) PMID:8972853
- pol1 (DNA-directed DNA polymerase alpha catalytic subunit POL1): pol1delta (deletion, microscopy) PMID:9693370; pol1-D984N (amino_acid_mutation, Not assayed or wild type, microscopy) PMID:9693370; pol1-ts11 (amino_acid_mutation, Not assayed or wild type, microscopy) PMID:9693370; 2 more
- prp2 (U2 small nuclear RNA auxiliary factor small subunit, U2AF-59): mis11-453 (amino_acid_mutation, Not assayed or wild type, microscopy) PMID:10923022; prp2-2 (amino_acid_mutation, Not assayed or wild type, microscopy) PMID:10923022; prp2-C387Y (amino_acid_mutation, Not assayed or wild type, microscopy) PMID:10923022
- atb2 (tubulin alpha 2): alp2-996 (nucleotide_mutation, Not assayed or wild type, microscopy) PMID:9658169
- int6 (translation initiation factor): int6delta (deletion, cell growth assay) PMID:11134033
- cut20 (anaphase-promoting complex platform subcomplex scaffold WD repeat subunit Apc4/Cut20): cut20-100 (unknown, Not assayed or wild type, microscopy) PMID:10526233
- mde4 (microtubule-site clamp monopolin complex subunit Mde4): mde4delta (deletion, microscopy) PMID:19523829
- mcl1 (DNA polymerase alpha accessory factor Mcl1): mcl1-1 (partial_amino_acid_deletion, Not assayed or wild type, microscopy) PMID:12455694
- rfc3 (DNA replication factor C complex subunit Rfc3): rfc3delta (deletion, microscopy) PMID:10794172
- alp1 (tubulin-specific chaperone cofactor D Alp1): tsm1-512 (unknown, Not assayed or wild type, cell growth assay) PMID:9649518; alp1-1315 (unknown, Not assayed or wild type, microscopy) PMID:9450991
- clp1 (Cdc14 family protein phosphatase Clp1): clp1+ (wild_type, Overexpression, microscopy) PMID:11448769
- nda3 (beta-1 tubulin): alp12-1828 (nucleotide_mutation, Not assayed or wild type, microscopy) PMID:9658169
- scn2 (tRNA-Ala): scn2-7 (nucleotide_mutation, Not assayed or wild type, microscopy) PMID:15126629
- dad5 (DASH complex subunit Dad5): dad5+ (wild_type, Overexpression, microscopy) PMID:23695302
- cut2 (securin cut2): cut2-364 (partial_amino_acid_deletion, Not assayed or wild type, microscopy) PMID:2203537
- spp2 (DNA primase large subunit Spp2): spp2-8 (unknown, Not assayed or wild type, microscopy) PMID:11027257
- vps4 (AAA family ATPase Vps4): vps4delta (deletion, cell growth assay) PMID:28242692
- rpa2 (DNA-directed RNA polymerase I core subunit Rpa2): rpa2-G1143D (amino_acid_mutation, Not assayed or wild type, microscopy) PMID:35783577
- SPOM_SPBC3H7.05C (uncharacterized protein): acn1+ (wild_type, Overexpression, microscopy) PMID:23695302
- lem2 (LEM domain nuclear inner membrane protein Heh1/Lem2): lem2delta (deletion, cell growth assay) PMID:28242692
- SPOM_SPAC11D3.06 (MatE family transporter): SPAC11D3.06+ (wild_type, Overexpression, microscopy) PMID:23695302
- toe3 (transcription factor): toe3+ (wild_type, Overexpression, microscopy) PMID:23695302
- cut23 (anaphase-promoting complex TPR lobe subcomplex subunit Apc8): cut23-194 (unknown, Not assayed or wild type, microscopy) PMID:10526233
- rpt2 (proteasome regulatory particle base subunit RPT2): mts2-1 (unknown, Not assayed or wild type, microscopy) PMID:8247131
- cdt1 (DNA replication licensing factor Cdt1): cdt1delta (deletion, microscopy) PMID:8313888
- mal3 (microtubule-binding protein Mal3): mal3+ (wild_type, Overexpression, microscopy) PMID:32441227
- scn1 (tRNA-Ala): scn1-17 (nucleotide_mutation, Not assayed or wild type, microscopy) PMID:15126629
- cut9 (anaphase-promoting complex TPR lobe subcomplex subunit Cut9/Apc6): cut9-T98 (unknown, Not assayed or wild type, microscopy) PMID:7798319; cut9-665 (amino_acid_mutation, Not assayed or wild type, microscopy) PMID:7798319

Further genes annotated to more specific terms (2):
rad26 plb1

Phenotype: monoseptate vegetative cell with binucleate and anucleate compartments
A cell phenotype observed in the vegetative growth phase of the life cycle in which a cell has two nuclei and one septum, but both nuclei are in a single compartment on one side of the septum. Arises when a cell undergoes septation despite abnormal chromosome segregation, producing inviable daughter cells, and in which the septum forms in a position that partitions both nuclei into one compartment. Cell separation may or may not be completed.
Identifier: FYPO:0003166
Synonyms: monoseptate cell with binucleate and anucleate compartments during vegetative growth; monoseptate vegetative cell with binucleate and anucleate compartments following abnormal chromosome segregation; septation following abnormal chromosome segregation, with binucleate and anucleate compartment formation; septation following abnormal chromosome segregation, with binucleate cell formation
Parent terms: is a mislocalized nucleus during vegetative growth; is a septated vegetative cell
Child terms with annotated genes: septation following abnormal chromosome segregation, with binucleate and anucleate compartment formation during cellular response to salt stress (1); septation following abnormal chromosome segregation, with binucleate and anucleate compartment formation during cellular response to hydroxyurea (1)
